# myopathy, lactic acidosis, and sideroblastic anemia 1

Organism: Rattus norvegicus
Source: Rat Genome Database disease ontology annotations
Evidence codes: ISO sequence orthology; ISS sequence or structural similarity

A myopathy, lactic acidosis, and sideroblastic anemia that has material basis in homozygous or compound heterozygous mutation in PUS1 on 12q24.

Genes annotated directly (1):
- Pus1 (pseudouridine synthase 1): ISO from OMIM; ISO from ClinVar PMID:17056637; ISS from MouseDO

Identifier: DOID:0111185
Synonyms: MLASA1; PUS1-RELATED CONDITION
Parent terms: is a myopathy, lactic acidosis, and sideroblastic anemia
